HP_SUPERNUMERARY_MAXILLARY_INCISOR
Homo sapiens, MSigDB 2026.2.Hs, Human Phenotype Ontology

Supernumerary maxillary incisor. The presence of a supernumerary, i.e., extra, maxillary incisor, either the primary maxillary incisor or the permanent maxillary incisor. [https://orcid.org/0000-0002-9338-3017]

Exact source: HP:0006332

Members (6):
IRF6, MSX1, NECTIN1, NHS, TAF11, TP63
